Organism: Homo sapiens
Source: ChEA3 tissue library, fibroblast
Content: genes co-expressed with the factor in samples of this tissue

Co-expressed genes (300):
CAMKV, LIN28A, SALL2, CBX2, N4BP3, VRTN, SALL4, CXADR, BEND4, PHC1, SEPHS1, TRIM71, GLDC, AIF1L, CD24, CCDC88C, IGF2BP1, CRIPTO, SINHCAF, CNMD, F11R, VASH2, CBLC, CECR2, FGFR2,
USP44, AP1M2, JARID2, KDF1, TENT5B, ZSCAN10, TMEM125, TUBB2B, LIN28B, MAL2, GABRB3, LRRN1, CLDN6, AASS, ZFP42, SYT6, PDZD4, IQGAP2, KCNQ2, KCNK5, RCOR2, TAFA4, KIF21B, TERF1, L1TD1,
ESRP1, SORL1, TUNAR, EPHA1, DENND1C, DNMT3B, RIMS4, COBL, RCC2, GRID2, WNK2, TC2N, IGSF9B, MAP7, ADD2, SLC7A3, UGT3A2, CGNL1, CRIP3, NMRK2, GRIK5, YBX2, NKAIN1, NKX1-2, GPRIN2,
SEMA6A, TMEM151B, LCK, SNRPN, SCG3, PCDH1, JPH1, FAM169A, CACNA1B, PIM2, ZIC2, VANGL2, PROM1, LARGE2, P2RY1, PHF21B, TNFRSF8, PRKCQ, RBM47, ALPL, KCNG3, PTPRZ1, KIF26A, SMPDL3B, SPINT1,
GCNT2, SBK1, PLEKHG4B, KDR, SLC16A1, PROKR1, ZIC3, PRSS8, CHST4, UNC13A, POLR3G, KLHDC7A, CGN, TRIM24, FGFBP3, ADGRV1, LSR, CDH1, STK26, VWDE, IGDCC3, SPTBN2, GALNT17, PLA2G3, CRABP1,
EPCAM, NLGN4X, FGF19, FGFR4, ARID3B, DCAF12L1, FHIP1A, PALD1, LHFPL4, FOXD3, RNF44, PRDM14, IL17RD, CDH3, GAL3ST3, IGSF21, PROKR2, APELA, HSD11B2, NBEAL2, PRSS45P, TTC9, PNMA3, TDRP, HCN4,
COL26A1, CLDN7, CELSR3, GRB7, HOOK1, NECTIN1, BNIP3P9, HTR2C, KLKB1, EPHX3, RAB11FIP4, GPC4, MBTD1, AFDN, PTPN6, JPH3, PSIP1, PODXL, CACNG5, ADRA2B, LRATD2, WSCD1, RP5-862P8.2, IGF2BP3, TJP3,
KLHL23, DSG2, SEMA4D, ACVR2B, CALB1, C13orf42, CYP2S1, IGLON5, NLN, MDN1, ZDHHC22, FRAT2, KIRREL2, FHDC1, DUSP16, PRKCG, TET1, ACTN3, CARD11, SOX13, HTR7, SYT3, JADE1, LPCAT1, CBS,
ZNF423, SALL3, NUDT10, CACNA2D2, MEX3A, ANO9, PRSS50, IGSF9, ARHGAP45, STRBP, UGP2, RIMS3, NASP, TCF15, FZD3, PALM3, HAS3, ERBB2, FNBP1L, MFSD6L, CRYBG2, CRMP1, ZNF204P, RESF1, ENTREP1,
FRAS1, PCDHA11, NALF2, EPB41L4B, DAZL, ARHGAP4, MAT1A, COL9A3, SIT1, GLT1D1, ARFGEF3, CUX2, RP11-255H23.2, PDE7A, CDK18, LRRC61, SEMG1, PREX2, TMEFF1, CDC42BPG, DSC2, LLGL2, CHD7, GALNT8, ST14,
HMGB3, KDM1A, USP9X, PCSK9, HMGCR, NELL2, PRR36, ST6GAL1, CNTNAP2, PTPRD, NXPH2, PLCH1, CCNB1IP1, PPP1R16B, LINGO1, RAB19, ESRP2, RPL39L, CARMIL2, GDPD2, TSTD1, NANOG, RPS6KA1, WNK3, XKR7,
FBN3, SLC7A8, LY6L, RP11-554D14.2, GRIP1, SMARCC1, ANKRD18CP, GRK3, HSP90AB1, RP11-544M22.13, NSUN7, SYT4, PCDHA12, ABHD12B, FXYD6, USP28, KRTCAP3, CAMSAP3, TEX15, FAM220CP, SOX2, FREM2, TRIM28, NMU, CRYGEP

Transcription factor: MYCN (MYCN proto-oncogene, bHLH transcription factor)
